# GO0017046 peptide hormone binding

Organism: Mus musculus
Source: miEAA, miRWalk GO mature

microRNAs (12):
- mmu-miR-15a-5p
- mmu-miR-181a-5p
- mmu-miR-19b-3p
- mmu-miR-26a-5p
- mmu-miR-297a-5p
- mmu-miR-301b-3p
- mmu-miR-30a-5p
- mmu-miR-30e-5p
- mmu-miR-324-3p
- mmu-miR-340-5p
- mmu-miR-362-5p
- mmu-miR-503-5p
